CAPAN1
Homo sapiens, Enrichr library ARCHS4 Cell-lines

Set type: genes most highly and specifically expressed in a cell line or tissue across uniformly processed public RNA-seq samples
Resource: http://amp.pharm.mssm.edu/archs4

Genes (2395):
HCG4P7 CYP4F11 FOXL1 CCNI2 GALNT4 CACNB1 PSMB10 RBM47 KDF1 TNFSF13 GABRR1 TRIM10 CCDC152 PLCD3 DENND2D GAS2L2 EEF1A1P34 H2BP1 CD300LF RPS10P14 LMTK2 TLR4 TRIP6 AARSD1 KRT18P23
NDUFB4P11 KCNMB4 RPS20P14 SUMO2P15 IL21 ANXA8 PCSK6 WDR90 OR7E108P SLC35B1 TFG SH3TC1 OR7E117P CABP4 MTATP6P2 ACAD8 AIFM3 HNRNPA1P56 FAM174B ETV6 PAX6 NPTXR TLR5 WFDC6 GABBR2
TRIM16 MICALL2 C1QTNF1 ZNF488 GPA33 TMPRSS3 B3GNT9 CACNA1I ADGRG1 BPIFA2 SEMG1 SLC66A1LP LRCH4 ISCA1P4 GRIN2A CFAP47 SELENOS AKR1B10 PTPRU MYL12BP2 EEF1A1P41 OR7E136P CTSZ RPSAP55 OR2A20P
RPS2P35 CD40 SACK1E CYP2B6 TAF9P3 TNFSF18 METTL27 H3P36 PPL PSMA6P1 CDH26 TBC1D3F HK2P1 LY75 RAD17P1 TMEM45B AMIGO2 RPL39P34 ARPIN GLUD1P6 KRTAP5-2 ENPP4 SLC17A9 BPIFA1 MAP10
SAMD9 AK8 LRP10 EEF1E1P1 SNRPEP5 GFUS SAA2-SAA4 ARPC1A FAIM2 GARIN1A GIPC1 WARS1P1 SPTSSB ADGRF5 PGAP4 ABCA10 FOXD4L1 GALNT14 FGF19 FAM81B CNGA1 BAIAP2L1 ACSL5 TMTC2 ITGB6
FOXA3 HMGN1P26 DENND1C ITLN1 PLA1A SFTPD ATP2C2 ALDH3B2 NACAP2 SKAP2 TMC5 ACKR4 CLDN12 PPIAP22 NKX1-2 GCNT3 MTMR9LP CFB PHB1P18 RPSAP53 DHX8 PLEKHM1P1 POLR2MP1 IQANK1 EFHD2
SRD5A1 COX4I1P1 TCHH EEF1GP8 TUBB8 MCTP2 CSTB ASS1P7 LINC00265-2P TNFRSF11A PARM1 PSD4 GOLT1A OVOL2 SEMA4B ALOX5 RPL31P41 TBC1D3B BTC GOLGA7B OR7E22P HLA-DRB1 NBR1 TAF6 ALPK3
RHEBP1 MT-CO3 FLNB TSNARE1 RPL31P61 KRT8P19 IL36R B3GALT4 ANXA2P1 KRT18P54 GJB2 KRT8P3 IER3 KRT18P3 SLC44A4 AHR TGIF2LX CAPN1 LAMC2 CTAGE15 KCTD11 MDH1B OR13E1P ECEL1P2 MTNR1A
BMP8B CHMP1B PIGHP1 RPSAP10 NSUN7 TAS2R38 ESRP1 MTND5P10 PPP1R14C PRR15 DMBX1 ANXA4 VTCN1 RPL37P1 KPNA7 GCOM1 GABRP ZBTB45P1 XKR7 B3GNT3 SCGB2A1 EDN1 KCNS1 STAP2 ATP5F1CP1
REG1A HLA-DRB4 CPHL1P KRT19P2 OR7E62P RPL30P5 NPC1L1 PSME3 CP SAA2 SPATA3 ZKSCAN7 HOXB5 SEPTIN3 SRCIN1 SEMA3F RPL8P2 CDCA4P1 LIMA1 RPL31P1 AKAP13 RGL3 MECOM CTAGE12P NOP56P3
ATF3 ACSF2 RPSAP18 TCEA3 RPSAP29 RPS12P2 TOX2 RPL23AP65 LFNG KRT78 RHBDF2 ASS1P5 EPS8L1 SHD H3P6 ARHGAP23 MGAT3 DNAH1 GPRIN2 CEACAM7 PRB3 BSPRY RPL13 CASR SFTA2
TMPRSS7 NTN5 TTLL6 KRT18P64 KRT16 RAB20 ASNSP4 MAPK13 CICP26 NUDT16L2P SLC16A7 NPDC1 SPAG16 PLPP3 GNB2 RPL13P2 OASL CYP2S1 ATF4P4 GPRC5A KIF25 KRT8P2 SERPINB2 KRT18P67 KCNK5
KRT15 SLC38A4 ADRA2B TCIM SV2B SLC7A7 HMSD PROM2 BTG2 PLAC8 TNFRSF21 RPL23AP27 GPR12 RPL13AP23 KLHDC7A NPM1P32 LGALS8 ETV1 CPO CSRNP1 CBLC TMIE RPSAP49 TMEM87A PCMTD1P3
SPIRE2 RPL37P23 USH1C TMEM44 CCL17 DACT2 LLGL2 CASZ1 DNAJA1P2 TPM4 KRT18P1 RHOV BTBD16 EZR ARHGEF10L KIRREL2 CMTM2 KLK10 TSPAN8 MYL12B LMTK1 RPL30P3 OR2A2 AQP3 RASSF7
ABHD11 MTCO1P24 ALPP UGT1A5 PPIAP32 RTN3P1 DERL3 SPNS3 VPS37B NTRK2 NLRP7 PF4 CD82 STRA6 NEURL3 FER1L4 PHB1P3 EFNB2 CASP1 SETP12 KDELR2 GAPDHP14 EFCC1 DUSP8P2 PMS2P9
SLC16A9 VAMP5 FTH1P5 MT1L TMC4 SYTL1 KRCC1 ITGBL1 CHCHD2P6 HOXA13 GABRR2 KRT18P39 CASP5 KRT19 TNFSF12-TNFSF13 TCF25 ARHGEF38 KCNK1 HS6ST1P1 CLDN2 EGR2 VN1R51P PSME2P2 LRP5 NEURL1B
GALC DND1P1 REEP6 TTLL10 DAPK1 RPL23AP96 MTCO1P53 HMGN2P46 IFI27L2 KRT8P44 CFAP73 ADGRF1 GDF15 RPL31P35 LGALS3 HYDIN PLPPR5 EIF4BP2 KLKB1 LAD1 HCAR2 HNRNPA1P33 RPL23AP77 SMPD3 HR
TGFA USP17L14P PLAAT3 AGAP7P ME3 LRATD2 SH3GL1P3 TMEM151A VSTM2L EXOC3 TMEM270 ZFP36L2 CALML4 ADGRG7 GADD45B CD5L NPM2 FUT2 RNF223 ATP13A4 ANO1 CDHR5 BCL11B STARD10 RPL24P2
F11R H2BP2 KRT18P50 RPL23AP10 PDK2 CCDC120 BARX2 TMEM63A B3GALT5 PLK2 TMEM178B KRT8P35 CLINT1 ABHD16B TACSTD2 RPS6P16 SLCO3A1 SLC45A4 TTC22 BLCAP EPS8L2 TRIB2 EMP1 CA13 BCAS1
GNA14 FOSB KRT18P45 TP53AIP1 KCNE3 CICP16 LSR MAML2 TAPBPL KISS1 ANXA3 IFITM10 RSU1P1 PIK3C2B PRSS2 CFTR RPL5P12 ALG1L8P OSBPL2 PRSS45P SERINC5 GOLGA2P8 SQSTM1 DAGLA SULT1C2
LDHD GPRC5C NHSL3 GRAMD4P7 GASK1A CAMSAP3 RPL13AP2 SHROOM3 CAPN13 EMX1 ZDHHC1 BCO1 TMEM61 SCX MTND4P12 PCED1B PARP4P1 CASP4 FGF3 FOSL2 SLC6A20 LIME1 RPL12P41 FXYD5 TGM2
HMGN2P38 CRISPLD2 IFT80 COL17A1 SLC5A1 CLIC3 STK39 GRK6P1 SAP25 CACNG6 APOBEC1 CHAD SH2D3A ZNF807P BRI3 CXCL5 KLF4 VIL1 DEF6 UGT1A8 EEF1A1P26 MUC16 MYL6P1 PIK3CG GDPD3
RNASE1 KRT17P1 ADRB2 SHC3 WNT7B TM4SF20 CFH OAS1 HMGN2P25 PTBP1P FEZF1 NCF4 KRT23 BHLHE41 RAB43 GALNT5 RPL23AP43 RPS27P25 IL18R1 PIEZO1 MYL12A EHF LIPH AADACP1 TRIM15
TNFSF15 OAS2 ACER2 ECH1 PLA2G2F SPINT1 RBMXP2 RPL3P5 STING1 MTCO1P40 IFI44 ST6GALNAC1 MUC2 PI3 COL9A2 PRXL2B RPL24P8 GIPC2 RPL29P2 CLDN23 TMEM184A CFAP46 RPS16P9 STEAP2 KRT18P32
TTLL2 UGT1A10 KCNQ3 RPSAP76 CLCN1 PSMC1P5 SI GRK2 MT1P3 HSPE1P6 MTND4P20 CTAGE4 PTPN20CP BDKRB1 LIMS4 SAMD12 BTNL3 SUSD4 SRD5A3 FAM3D ADORA1 HLA-B RUFY4 SLC35C1 B3GNT7
SPATA20 MMP7 EMILIN2 ADGRE1 SSTR1 C1orf116 GLRB GATA4 TMEM171 TMEM163 RGS7 EIF1P4 RRM2P3 TMCO4 KLRC2 FGFBP1 MROH1 METRNL KIF12 MYL12AP1 RPL23AP75 RPL18AP3 RPL23AP26 MYO1E AK4P6
CRISP2 APBB1IP CTSO MCF2L TBC1D3H ARHGEF16 GJB4 SIRPG IFI35 GNG11 TFF2 TBC1D3 GGACT SACK1H ADCY5 SLAMF7 SAXO4 FTH1P12 SLC15A1 AKR1C4 ARF4 TIMCCP1 CEACAM3 TBC1D10A SLCO1B3
CD14 PHETA2 GSTT2B MICD ANKFN1 MUC20P1 IFIT2 CSF1 HTR1B TRAPPC6A NYAP2 GJD3 CXCL16 KCTD14 SNRPCP3 TUBBP10 LOC102724560 ABLIM2 SLCO4A1 TPT1P5 SOWAHB IER2 CHST4 GJB6 ALDH3B1
HLA-A ANXA10 KRT16P2 INPP1 RPL23AP91 FSCN2 KRT18P28 CYP4X1 ZNF861P PSMB8 LYZ CACNA1F KRT8P43 SAV1 TLX1 MRPL40P1 TMEM176A RPL23AP88 ARHGAP27 LY6E CYP4F23P WASF1P1 ENDOU KRT8P17 SAA4
PLIN4 ADGRA1 TPPP3 ABTB1 DNAJA4 CDC42EP1 BCL3 NR5A2 CDH17 RPL13P6 RPS15AP38 ALAS1 MYEOV LGALS9C KRT17P2 NDRG2 PTPRN2 PPIAP31 EEF1A1P36 CGB2 ACTL11P SPNS2 EIF1 TMEM38A BLNK
SLC40A1 MTND4LP1 RPL39P18 OAS3 KCNK15 RPL31P63 GNE TRAV30 GSAP OR2A14 NHERF4 C1DP1 PKHD1 S100A11 DHX58 CASP10 RPLP0P7 ARSH SOWAHA ZG16B KRT8P41 STAT6 FAM149A GPAA1P2 ITGB2
RPL21P7 MFSD2A PML PSORS1C2 ATP5F1AP8 PRICKLE4 HES1 GJB5 EPYC SERINC2 HCG4B TPRG1 LAMA5 MYOM1 GRTP1 FOS BATF2 SLC7A4 GRN H3P16 NR4A1 PLPP2 PRSS12 FUT6 PLEKHH3
ATP1A3 CYCSP19 ZNF394 STEAP1 MT1E RPSAP32 RHBDD2 SH3RF2 EPB41L1 NTN1 TMEM42 KRT16P1 CLDN4 SELP CDC42EP2 GATAD1 UBA7 PCDH1 RPL7P1 FAM167A PLAAT4 PTP4A3 PHLDA1 STX19 CDS1
RPL13P4 FOXD4L3 OVOL1 TESC TPCN1 SCEL GPC1 TLR3 DOK5 RPL29P7 HFE LHX1 HCG4P11 PDE4DIPP1 RGS11 TRIM6-TRIM34 KRT8P40 KRT4 PDCL3P4 ATP6V1B1 KIF13B SLC1A3 TP63 KRT8P21 MARVELD3
RARRES2 ASS1P11 THAP12P8 MTCO1P42 HOXA10 SLFN5 TNRC18P2 KRT18P48 JPH2 DHRS3 BUB1B-PAK6 MUC22 SERPINA4 MLPH ANKRD24 MYO1D PRDM8 PTMAP8 SAA1 PIGR TNIP1 HOPX HBEGF RASL12 CCDC33
CKMT1A ASL CCDC191 AFG3L1P TM4SF5 NPY4R TBX15 TRIM2 RASSF6 SLC7A5 TAGAP TPT1P9 MYRF FIBCD1 UPK3BP1 LY6D EPHA2 MTCO1P29 SPATA12 RAB17 SPDYE17 PLEKHA6 TMSB10P1 KLHL30 MAFF
KRT16P6 HDAC9 DEFB1 NACAP8 KRT18P41 GPX2 TMEM54 IRF8 BCL2L15 TRIM80P PLA2G10 TBC1D3C FNDC11 KRT8P9 AP1M2 ARX TMEM92 PPIAL4D PPP1R36 SYT8 KRT18P29 TRPM5 P4HTM RASSF10 KRT18P65
RPL23AP37 GDA CAPN9 HOXA3 SPTBN5 KRT8P38 BATF TMEM51 CXCL6 UGT1A1 ISL1 BIK IFIT3 DOCK9 RPL21P12 PTGS2 REG4 BAIAP2L2 SLC34A2 KRT18P60 MGLL CYP26B1 CCDC146 BTNL9 CNN2P1
PPP1R14D RXFP4 UGT1A2P RPS2P52 PPARG UNC93B5 MGAM2 KRTDAP PLEKHG6 GSDMD MTND5P15 FAM110A SOSTDC1 KRT18P38 APOBEC3B C7orf57 PPP1R3C SERP2 RNASE6 RPL35AP33 CARD11 UTS2 MVP LGALS9 PRR15L
SPRR2A RPS15AP5 CYSTM1 RPS29 TMEM62 APOL1 KCNH8 UGT1A6 RAC1 UGT1A3 HSPA8P6 GOLM1 HLA-K HENMT1 PIK3C2G PTPRH KRTAP4-1 TBC1D3P2 MYRFL FTH1P7 UGT1A13P CLDN3 EGR3 ATP1B1 TSPAN1
COL22A1 KRT8P24 AADAC SMAD3 TMPRSS4 MMEL1 H2AC9P UPK2 CROCC2 ZSWIM5P2 TMEM53 GPX1P2 NECTIN1 PTPN20 B2M RPS7P3 RPS12P21 CXCL3 KRT8P45 UBA52P5 SPINK5 NT5CP1 FGF21 FCRL4 RAP1GAP
FA2H HID1 UNC93B1 ADAMTS13 PRSS33 RPSAP47 CPNE7 IL17C MESP1 SDHAP2 GOLGA8M ASS1 KLF3 UGT1A9 H1-0 KRT19P3 PCSK7 TMSB4XP8 IGSF22 KRT8P22 CYP4F12 S100A8 NFAM1 TMEM125 RPL5P35
TSPAN15 APOBEC3H EVPL NYAP1 STEAP4 CARD16 EEF1GP1 RPL27 DMKN KRT18P9 RPL23AP14 SPAG1 APOL6 ADIRF RASEF CYP2C18 RARRES1 STAG3L5P SP6 SFN ARHGEF37 CCN2 SFTPA2 CHMP4B PDX1
CRISP3 STS MFSD6L ERP27 PEAR1 RPL7P8 CTSH GRAMD1C KLK6 KRT8P34 ATP5MC1P4 SLC16A5 NTF4 CRIP1 OR13A1 HSPBAP1 CHKA PTPN22 SEMA3E THBS3 USP40 HERPUD1 TPD52L2 RPL23AP57 ZBTB7C
FAM3B CAMK2G LY6H GAPDHP16 ZDHHC3 ALDH2 BTF3P13 CCPG1 PPBP ACTG1P19 ADAMTS14 IGFBP3 CBX7 KRT8P20 B4GALNT3 TUBB8P4 IPCEF1 PRSS21 PLAC9 MYZAP EEF1A2 CIB1 HOXA11 TMED10P2 DIP2C-AS1
IHH VCAM1 ADM2 SMIM5 FAM131B STRCP1 SLC12A9 RPS17P2 FOXD4 HCG4 ADGRA2 MAL2 SUMO1P2 KRT18P11 IFNAR2 SYTL2 MPRIP DNAAF11 HKDC1 ZBTB8OSP2 VWA1 OR2A7 KRT18P8 DUSP6 ARL4AP2
OSBPL7 SLC8A2 C2CD4B RPL23AP85 TRIM31 KRT8P5 CDK10 BIRC3 RASA1 ERBB3 MESP2 CKMT1B SDR42E1 CDX2 ADCY4 PRAC2 EVX1 AGMO DDR1 SLC52A3 SLCO1B1 CCDC51 SEMA3A SPA17P1 ZFP64P1
ICA1 RPS4XP23 PALM3 IFITM9P TCTA HMGN1P37 TMPRSS11E CYP2C19 SLC9A3 WDR45BP1 PPIAP23 CYP3A7 RPL12P19 KRT18P24 ERLN CITED4 UGT1A7 ARHGEF34P WWC1 NOX1 KRTCAP3 SMIM22 VGLL1 PLA2G4F SLC4A11
ENC1 TMEM47 TRPM8 CHST6 IKBKB RARRES2P4 RPSAP61 POLR3GP1 CD8A TINAGL1 MYL12BP3 MKRN2OS RPL36AP40 INSL3 TBC1D3D PRKCE SLC37A1 AGR3 CCNO SYT17 KRT8P37 KLF5 FGD3 EPS8 PPIAP15
RAPGEF3 DTX4 RAPGEFL1 GHDC RPL19P21 MUC3A LUZP6 OR2I1 KNDC1 ALPG LACTB2 WNT3A ITGB8 SLC25A5P1 CCNL1 GALNT3 GLP1R MIA2 HLA-G LCE1E PPIAP10 FRMD4B SCNN1A PRKCG KRT8P49
MROH7-TTC4 HLA-DRB3 DEGS2 SDSL B4GALT7 ITGA3 DBNDD2 RFLNA HMGA1P8 CTSE ADAP1 OOEP ZNF300P1 MYO18A ASS1P9 DUOX2 RPL23AP38 BAP1 IL1R2 HNF4A RPL29P30 CACFD1 KLK14 RCAN1 THEM6
EFNB1 LASP1 ACHE DNAH12 RAPGEF5 KRT18P52 GPR35 MYH14 RHOD ZMYND12 ST3GAL4 CRYBA2 FCAMR KLF2 HELZ2 GATA3 WFDC2 TRAF4 CXCL1 LPAR2 TRDC HLA-C RPL5P20 BDKRB2 ZMYND15
RPL5P32 VNN2 CREB3 PXDC1 FAM209A NHS IL37 CCDC188 OR7E14P SLC60A1 MT1P1 PRKCD ATP10B IRF1 LGALS9B ADAM8 GPR160 DNAJB3P MORF4 MROH6 KRT18P2 CRACDL IL15RA NOXA1 MARCKSL1P1
OLFM4 LYNX1 FAHD2P1 TMSB4X CDCP1 CAPN8 RAB15 LIPC DDC ADAM10 TMEM139 PDK4 MYO1A MICAL2 EEIG1 COPZ2 FAM90A1 CDK2AP2P1 SLC1A7 CDC50B RPS10P5 KCNH4 MMP15 RPL7AP57 SLC12A7
PPFIBP2 RPL7AP8 ADH1A GOLGA6A SUN1 BNIP3P4 DUXAP2 RARG TMT1B EYA2 THRA HSPB1P1 ARHGAP40 RPL34P22 CCL20 MTX1LP TMUB2 PLEKHA3P1 TGFB2 SLC45A3 KCNIP1 RPL23AP8 MX1 PDE4C TRIL
CDK18 RPL36AP45 MUC21 RPSAP66 RPS3AP41 HLA-DPA1 PGAP3 RPL29P33 AK3P2 ACTBP1 NPR2 S100A9 USP17L20 FAM81A CHRM4 KRT8P10 MEIS3P1 CNNM1 NOXO1 GRID2IP KRT18P47 MROH3P IKBKE CEBPD CTDSP2
PTMAP3 KRT18P13 EEF1A1P42 TMPRSS2 PRSS3 SERPINB1 WNT10A KRT8P31 TMSB4XP1 OR10H1 CEACAM1 CYBA ACP3 CDCA7L LIF PLBD1 POU2F3 RSPH1 CLCNKB RNASE7 MSLN LUM SLC37A2 SDCBP2 ADHFE1
AGR2 GATA6 SCGB1A1 C3P1 EXOC3L4 KRT18P25 MISP KRT8P1 TLR7 MTATP8P1 VWA2 AQP6 HMGN1P17 SEC16B CAPN5 SH3BGRL2 RPS8P10 CARD6 PSCA KRT18P33 MUC1 DTX1 OR13J1 IDH1 POU5F1
HSD17B2 RNF207 KRT16P3 SARM1 H3-7 KRT18P16 SH3TC2 ARHGAP8 MUC12 PADI1 ILDR1 SLC35D3 RALGPS1 EPN3 VNN1 NLRP2B NOP56P1 MXRA5 RPS10P2 SLC2A10 CD24 LIPM SPINT2 CDC42EP5 MS4A8
QSOX1 LYZL4 CTAGE6 KRT18P56 OR7E121P CCL28 ALDH1A1 RTP4 DOK4 PRSS22 IGSF9B PILRB SEMA3B TINAG MST1R UNC5A PLAAT5 SLC39A11 PYCARD HNF1A IVD CRCT1 ARHGEF35 CRYBG2 RNF186
TRPV6 MOK LGALS2 PPIAP33 TMED3 UBE2L6 IGFL1 NRARP OR2A13P MAP3K14 FBP2 IL1RAPL2 APOL3 PRRG2 IL19 PPP1R15A XDH ADAM1A HS3ST1 SCCPDH NKIRAS2 TBC1D30 SSH3 SGPP2 SLC26A9
NPIPB15 CTAGE8 IGFBP1 EEPD1 SSTR5 ZBTB45P2 CFAP65 KLK1 INF2 WHR1B ARHGEF5 IL22RA1 ESRP2 TMEM238L MUCL3 POU2AF3 SYNE4 CIR1P2 RBCK1 HNRNPA1P69 BANK1 CFAP77 FOXO6 MBOAT1 MGAT4B
SLC25A39 NFKBIZ CNTNAP3P5 HOOK2 KRT8P13 EDAR CA3 ASPHD1 SGK2 EEF1GP4 ANXA11 CDK5RAP3 SRMS UGT1A4 DENND6B HOXA6 ST14 FAUP2 TOB1 BHLHA15 NIPAL4 PHACTR3 NAMPTP1 EGR1 PEX11G
CCR9 BDH1 MINDY2 ATP5MGP2 RPL21P67 SLC9A2 HLA-DPB1 CHMP4BP1 GSDMB SAMD10 CACNG8 CFAP126 KRT13 KRT8P25 ACOT4 EPSTI1 GPRC5B RIPK3 NIPAL2 CYB561 WIPF2 KCNQ1 CLIP2 DMBT1 NYNRIN
DUSP8P1 B4GALT5 MBL1P PCK2 KRT8P11 CDH3 MGAM ROPN1B KRT8 ARL14 ANXA13 SORL1 PTK2B KRT7 DHRS9 VIPR1 UBE2SP2 RPSAP70 NBEAL2 IER5L CXCL8 IL7 PPIAP16 IRF5 KRT18P17
FBP1 GALNT12 SLC10A2 THNSL2 ADH1C GLB1L2 ALG1L1P PTPRJ CES3 KRT18P10 HLA-DRA LYPD6B SPAG17 GIMAP2 FBXW10B OSBPL3 GPR87 F5 IVL LRRC37A4P PADI3 NAGLU C2CD4D SYK DUSP4
JDP2 EEF1A1P5 TTC9 EPS8L3 RPL37AP8 ANXA2P3 GSPT2 YPEL3 ENTPD8 HNF4G MUC6 VSTM5 TSHB S100A5 IFNL3P1 RTEL1-TNFRSF6B CPVL TCN1 CST6 LY6K ACTBL2 TFF1 SLPI DIO3 S100A11P2
MUC17 PRSS44P TMPRSS13 PPIAP6 AQP1 BECN2 UBXN10 ELF5 THSD7A CYSRT1 PRSS8 PLEKHF1 SPTLC2 RASAL1 NAT2 PSMC1P2 SLC9A8 SELPLG KRT18P18 E2F1 CLDN16 DUX4L27 ARHGDIB TM4SF4 CCDC88B
STYK1 PTPRR MTCO3P29 TSPAN2 PARD6A JUP RETREG1 SLC44A2 PLS1 HOXB7 CD9 CYP4B1 CGN NFKBIA GUCY1B2 RPL13P12 IGSF9 PIWIL4 LYPD2 CSF2 RHCG ACE2 RAB19 RPSAP7 ALOX15
ALG1L9P RPS18P13 RPL22L1 RPL23AP93 MT-ATP6 KLHDC4 MTCO1P2 ENPP7P11 DNAH5 KRT18P20 RPL5P25 ZNF444P1 MPZL2 CD74 CDSN UBD RPL21P17 IL36RN DUOXA2 VWA3B ORMDL3 RPS24P6 OR7E110P MEGF6 ABHD17C
SHC1P2 S100P ASS1P1 CPSF4L PRELID1P1 ENTPD2 CELSR3 PLEKHG7 STK31 KRT17P4 GJB3 SKP1P1 HSH2D MTCO2P22 CALHM3 KRT18P68 PTGES CRB3 SPINK1 SIK1 IFRD2 SPESP1 HOXB13 LTO1P1 KRT18P34
TSPAN3 PLAAT2 OR7E116P RPS12P18 KRT20 CYP2J2 NMUR2 SLC25A47P1 ZBTB18 CCK INPP4B STK24P1 EPHX4 ESAM BECN1 TPT1P6 MX2 TK2 PAK6 SH3RF3 KRT18P21 TJP2 ZNF662 SLC22A13 CLIC5
HNMT H2AZP3 SCNN1B TECPR1 CABLES1 FOXJ1 ALS2CL ZDHHC11B DLX6 ACTL10 GPR27 TNNI3 ICAM1 NR1D1 MYO5C BICDL1 HOXB6 H3P12 CYP3A5 GLRA2 KRT18P51 CHAC1 TPT1P3 DRC1 SETP20
S100A4 EEF1B2P2 IL17RE KIF21B DPPA5 CEACAM5 XBP1 LMO4 CHKB-CPT1B MCCC1 AQP5 SLFN11 ZACN MMP14 RPS6P8 GRHL1 CEACAM18 ABO RNPEPL1 HNRNPA1P21 PLXNB1 FUCA1 TC2N EFNA2 CNTNAP3
PCLO FDPSP2 RPL31P12 MNS1 RHPN2 FTLP14 KRT8P50 RAB25 CPNE5 HAPLN3 OR7E10P LTK BIN1 NUTM2E B3GALNT1 ACTBP9 KRT18P27 PTK6 TSPAN13 FXYD3 CXCL17 TJP3 TBC1D3P5 EPHA10 SLCO1B7
PLAT TMBIM1 LPCAT4 NAPRT SLC6A14 EIF4A1P10 DUXAP1 BNIP3P5 SPRR3 ZFP36 DTX3 BRD9P2 ABCD1 IL33 PLCH1 LRIG1 NWD2 NME1-NME2 UPK3B TNFRSF25 RPL23AP15 PTP4A2P1 KRT17 GLIS3 ALDH3A1
KLHL3 PTPN18 NNMT DNAH2 STK38 ADAM28 RPL35AP21 SLC2A6 KRT18P22 FERMT1 PRSS1 HLA-F FOLR1 SIGIRR NHLRC1 FTH1P15 ITGB4 CEACAMP1 RPL17P11 PPIAP13 OGDHL EPCAM SP140L PLCB2 ANXA9
GPAA1P1 HNF1B UNC93B2 FBXO34 RAB37 CRYGN RPL37AP1 SLC1A4 TNS3 ZNF402P ELMO3 PLXNB2 H2AJ KRT8P26 GNGT1 PDAP1 THBD MICF CD177 PLEKHS1 SMIM35 NOL4L ARRDC1 KRT18P14 LIPE
KRT8P32 RASL11A CDH1 PTGES3P1 GATM HMGB1P1 HOXB1 POF1B PDZK1IP1 DRGX PLEK2 EGR4 FAM167B DOK7 GPRC5D TMEM176B SEMA4G TDRD1 SPRY1 CYP4F33P MTCO1P3 VILL SLC28A3 IRAK3 RIPK4
TM6SF2 HOXB2 ADGRF4 LAIR2 RBMS1P1 KCNJ4 LEMD1 LTBR CNKSR1 AFAP1L2 COASY MTCO3P13 RPS5P7 FTH1P4 MUC5AC GRB7 AGFG2 ACADS BANF1P2 PIWIL1 CDC42BPG PIP5K1B OMP RPL12P9 RINL
RPL12P47 HMGA1P3 HOXA1 TLN2 PLEKHG4B VSIG2 WNK2 VEPH1 FTH1P20 SULT1C3 CXCR5 FUT4 SPG21 CBY2 TOR4A ZNF469 KRT18 H3P4 MROH2A MDFI PPIAP3 SLC25A5P5 MAB21L4 ZNF502 RPIA
CXCL2 OR7E91P ABCC3 SDR16C5 TMC1 SOD3 BID WTAPP1 ZNF334 PON3 TMED9 UPK3A FOXQ1 KRT18P26 KLHDC7B EEF1A1P2 MTCO2P2 HMCN2 SPCS2P4 ERN2 RPL3P12 CORO2A LRRIQ4 GRHL2 CFL1P2
MEIS3P2 MACC1 UBBP1 TMEM190 BET1 ANKRD22 MYO7A TLE2 COTL1 INO80B-WBP1 LRRC31 SNX8 OR5BA1P H3P44 SLFN13 C2CD4A HCAR1 ONECUT3 PLEKHB1 KRT8P18 NECTIN4 RPL23AP18 KRT8P8 INAVA IL1RN
PRKCH MAP1LC3A SPP1 PPIAP14 CFI NPAS2 CLDN9 PPIAP1 MMP28 DTX2 RPS19P3 KRT18P19 RAB11FIP1 CHN2 HHLA1 GIGYF1 MARCO YWHAEP7 CTSS ARMC3 CGREF1 ABHD2 SEPTIN14P2 ECEL1P1 ADGRB1
COMTD1 TMEM238 KRT8P48 IL4R CTSD ARPC1B CLDN1 BBC3 ACY3 SKAP1 KRT18P49 JUNB LMO2 SEC11A GRHL3 OR7E125P MSX2 PHGR1 NBL1 SULF2 IRS1 TLR2 CREB3L1 LPAR5 NEDD9
DUSP5 BICDL2 MRPL42P4 CHMP1A ZMIZ2 NMNAT2 PDCD6 TNK2 AHCYL1 ATP5MC1P5 KCNS3 RPL18AP8 TMSB10P2 F2RL1 CCDC187 TMEM265 AZGP1 BNIP3P3 GRIN2D TRABD2A SLCO2A1 GSTM3 CMIP GBP3 BTNL10P
KLF14 ZC3H12A IQGAP2 RNF128 TNFAIP2 KRT18P66 TP53I11 CFAP91 HOXA2 MT1DP LCN1P1 FFAR4 CLDN7 KRT19P1 DOCK8 ATP8B1 MALL RBBP8NL RIOK3 HINT2 NRADDP PSMC1P1 RPL29P3 EMC10 NCOA7
ZBED2 UBBP2 CCRL2 DAP RNF208 CIMAP2 ADRA2A FTH1P8 ASS1P6 KRT80 ANO9 KRT8P23 CACNA2D2 ZNF663P DRD1 RPL9P7 MTND5P18 SHH CRACR2B TNS4 RNLS RPS3P6 JPH3 GET4 MUC20
SEPTIN14P4 HOXB3 RAMP1 ABCA12 LGMN MUC13 GPR39 SPEF2 MRGPRE IGFL1P1 MLLT6 HLA-J FGD2 ATP5PBP5 ASNS ADGRG5 TNRC18P3 PLEKHM1 ATL1 TNFSF10 SLC3A2 S100A6 MC1R SLC38A5 RPL6P30
FAM220CP FMN1 HLA-DMB IL4I1 CYCSP34 TNRC18 TSC22D4 CEP170B FAM169BP MYO7B GBP2 TFF3 EPHA1 AKR1E2 MAP3K13 IQCE HMGCS2 GGT6 FUT3 GMPPB HLA-DMA PPP1R1B IGFBPL1 LRG1 GLDN
NRG3 MTCO1P22 HCAR3 ETV4 USP54 PSMB9 TSTD1 TRAK1 LOXL4 FER1L6 SLC17A4 PHB1P20 MGMT NLRP2 UBE2CP2 SMARCE1P6 PRDM1 DDX43 SPACA4 ARRDC2 LCN2 FAM151A APOBEC3G ETV7 MEI4
RPL18AP16 TPT1P4 LGMNP1 GJB1 RPS3AP50 MYL12BP1 DLX5 AOC1 CGB7 CEACAM6 MTCO1P18 VSIR ADPRH SLC44A3 WSCD2 CLRN3 PRSS16 SLURP1 GNA15 MUC5B RNF39 RHPN1 RUNX2 DRC4 MUC4
IKZF2 PPIAP21 GABRD PROM1 LAMB3 SLC1A1 ANKRD11 KRT8P14 FCRL2 VPREB3 TSPYL5 TNNC1 ABCB11 DKK4 BTNL8 MFSD6 KRT18P35 ULBP2 ALDH1A3 SCN4A XKRX ELF3 SLC9A7P1 KLK11 ASS1P10
RPH3AL BCL2L14 TRIM63 KBTBD12 HLA-U AQP2 SPDEF DAPP1 KLK3 FCGBP ZNF276 LY75-CD302 CYP4F3 BPIFB1 RPSAP1 SAMD9L MOSPD3 NPIPB4 TNFSF12 PARP10 PLCH2 PGLYRP3 PRSS46P PRKAB1 KRT8P7
PPP1R13L IRF6 RPL3P9 ADTRP BMP4 TPT1P2 IL20RA MON1B PNKD ERBB2 RHBDL2 FFAR2 VPS9D1 UBAC2 TMSB4XP2 MTND4P19 HPGD LRRN1 UNC13A HPDL GALE PLEKHA7 GSTM4 PCSK9 FGF18
TRIM29 ERICH5 RPL31P2 GAS6 LRMDA GALNT9 PRR36 TNFRSF14 NANOGP7 ENPEP KCNK6 LGALS4 KRT8P30 ROBO3 SMIM24 AGAP12P CICP19 SNCG RPS3AP40 MRPS36P1
